Gene list: immunological synapse
Species: Homo sapiens
Database: Harmonizome dataset COMPARTMENTS Curated Protein Localization Evidence Scores
Description: An area of close contact between a lymphocyte (T-, B-, or natural killer cell) and a target cell formed through the clustering of particular signaling and adhesion molecules and their associated membrane rafts on both the lymphocyte and the target cell and facilitating activation of the lymphocyte, transfer of membrane from the target cell to the lymphocyte, and in some situations killing of the target cell through release of secretory granules and/or death-pathway ligand-receptor interaction. (Gene Ontology, GO_0001772)
Set type: cellular component
Association: protein-cellular component associations by integrating evidence from manual literature curation
Measurement: association by literature curation

Genes (28):
SNX27, PTPRJ, GZMA, LCK, GZMB, SCIMP, CD37, SOCS6, CD81, CD53, DUSP3, DLG1, LGALS3, PDCD6IP, LAT, BCL10, PRKCQ, MYH9, ARHGDIA, CD28, CARMIL2, CARD11, ICAM1, CD3E, RHOH,
ZAP70, CORO1A, ITGAL
